GO0008073 ornithine decarboxylase inhibitor activity
Mus musculus, miEAA, miRWalk GO mature

microRNAs (6):
- mmu-miR-7b-5p
- mmu-miR-340-5p
- mmu-miR-181a-5p
- mmu-miR-30e-5p
- mmu-miR-362-5p
- mmu-miR-297a-5p
